Organism: Mus musculus
Source: miEAA, miRWalk GO mature

microRNAs (4):
mmu-miR-17-5p mmu-miR-297a-5p mmu-miR-30e-5p mmu-miR-340-5p

microRNA set: GO0042403 thyroid hormone metabolic process
